# gland morphogenesis

Organism: Homo sapiens
Source: Harmonizome dataset GO Biological Process Annotations 2015
Set type: biological process

The process in which the anatomical structures of a gland are generated and organized. (Gene Ontology, GO_0022612)

Genes (17):
- FGFR2 (fibroblast growth factor receptor 2)
- WNT5A (Wnt family member 5A)
- EGFR (epidermal growth factor receptor)
- PAX6 (paired box 6)
- NKX2-3 (NK2 homeobox 3)
- STAT6 (signal transducer and activator of transcription 6)
- GDF7 (growth differentiation factor 7)
- TGFBR2 (transforming growth factor beta receptor 2)
- TGFB2 (transforming growth factor beta 2)
- BCL2 (BCL2 apoptosis regulator)
- TET2 (tet methylcytosine dioxygenase 2)
- PLAG1 (PLAG1 zinc finger)
- TGFB1 (transforming growth factor beta 1)
- TGFB3 (transforming growth factor beta 3)
- SERPINB5 (serpin family B member 5)
- TWSG1 (twisted gastrulation BMP signaling modulator 1)
- PROP1 (PROP paired-like homeobox 1)

Link: http://amigo.geneontology.org/amigo/term/GO:0022612
